GO term: negative regulation of spontaneous neurotransmitter secretion
Species: Macaca mulatta
Database: Gene Ontology annotations
Description: Any process that stops, prevents or reduces the frequency, rate or extent of spontaneous neurotransmitter secretion.
Identifier: GO:1904049
Synonyms: down regulation of spontaneous neurotransmitter secretion; down regulation of stimulus-independent neurotransmitter secretion; down-regulation of spontaneous neurotransmitter secretion; down-regulation of stimulus-independent neurotransmitter secretion; downregulation of spontaneous neurotransmitter secretion; downregulation of stimulus-independent neurotransmitter secretion
Parent terms: is a negative regulation of neurotransmitter secretion; is a regulation of spontaneous neurotransmitter secretion
Regulates: negatively regulates spontaneous neurotransmitter secretion
Aspect: biological process
Evidence codes: IEA electronic annotation

Genes annotated directly (1):
- PRKN (parkin RBR E3 ubiquitin protein ligase): involved in, IEA
